# FYPO:0010020

Organism: Schizosaccharomyces pombe
Source: PomBase single-locus phenotype annotations

Genes whose perturbation gives this phenotype (1):
- fus1 (formin Fus1): fus1delta (deletion, microscopy) PMID:41298081

Identifier: FYPO:0010020
